Compounds and their targets, DGIdb
Organism: Homo sapiens

EXAMPLE 31 [WO2018183145]: GPR6 (agonist; GuideToPharmacology)
CVN424: GPR6 (agonist; GuideToPharmacology)
EXAMPLE 494 [WO2014028479] PARENT MOLECULE: GPR6 (agonist; GuideToPharmacology)
COMPOUND 1 [PMID: 37741852]: GPR61 (agonist; GuideToPharmacology)
DIOLEOYLPHOSPHATIDIC ACID: GPR63 (agonist; GuideToPharmacology)
CARTPT (76-96): GPR68 (agonist; GuideToPharmacology)
POMC (141-162): GPR68 (agonist; GuideToPharmacology)
OSTN (115-133): GPR68 (agonist; GuideToPharmacology)
MS48107: GPR68 (modulator; GuideToPharmacology)
OGERIN: GPR68 (modulator; GuideToPharmacology)
ZQ-16: GPR84 (agonist; GuideToPharmacology)
UNDECANOIC ACID: GPR84 (agonist; GuideToPharmacology)
2-HYDROXY CAPRIC ACID: GPR84 (agonist; GuideToPharmacology)
LAURIC ACID: GPR84 (agonist; GuideToPharmacology)
3-HYDROXY CAPRIC ACID: GPR84 (agonist; GuideToPharmacology)
2-HYDROXYLAURIC ACID: GPR84 (agonist; GuideToPharmacology)
PSB-1584: GPR84 (agonist; GuideToPharmacology)
PSB-17365: GPR84 (agonist; GuideToPharmacology)
PSB-16434: GPR84 (agonist; GuideToPharmacology)
DL-175: GPR84 (agonist; GuideToPharmacology)
3-HYDROXYLAURIC ACID: GPR84 (agonist; GuideToPharmacology)
6-N-OCTYLAMINOURACIL: GPR84 (agonist; GuideToPharmacology)
6-NONYLPYRIDINE-2,4-DIOL: GPR84 (agonist; GuideToPharmacology)
DECANOIC ACID: GPR84 (agonist; GuideToPharmacology); TSHR (DTC)
SETOGEPRAM: GPR84 (inhibitor; ChEMBL, GuideToPharmacology); FFAR1 (agonist; ChEMBL, GuideToPharmacology)
GLPG1205: GPR84 (inhibitor; GuideToPharmacology)
PBI-4547: GPR84 (inhibitor; GuideToPharmacology)
DIM: GPR84 (modulator; GuideToPharmacology)
GLPG-1205: GPR84 (negative modulator; ChEMBL)
KI16425: GPR87 (inhibitor; GuideToPharmacology); LPAR3 (inhibitor; GuideToPharmacology); LPAR2 (inhibitor; GuideToPharmacology)
COMPOUND 2 [PMID: 24793972]: GPR88 (agonist; GuideToPharmacology)
RTI-122: GPR88 (agonist; GuideToPharmacology)
RTI-13951-33: GPR88 (agonist; GuideToPharmacology)
CITRULLINE: GPRC6A (agonist; GuideToPharmacology)
ORNITHINE, (L)-ISOMER: GPRC6A (agonist; GuideToPharmacology)
SERINE: GPRC6A (agonist; GuideToPharmacology)
ARGININE: GPRC6A (agonist; GuideToPharmacology); NOS3 (PharmGKB)
GPX4 INHIBITOR C18: GPX4 (inhibitor; GuideToPharmacology)
ML162: GPX4 (inhibitor; GuideToPharmacology)
LIPOSOMAL GRB-2: GRB2 (TdgClinicalTrial)
